# GW579362A

Organism: Homo sapiens
Source: Probes & Drugs

Targets (27):
- AAK1 (AP2 associated kinase 1): inhibitor; biochemical pActivity 5.98
- ABL1 (ABL proto-oncogene 1, non-receptor tyrosine kinase): inhibitor; biochemical pActivity 5.88
- ABL2 (ABL proto-oncogene 2, non-receptor tyrosine kinase): inhibitor; biochemical pActivity 6.35
- ACVR1 (activin A receptor type 1): inhibitor; biochemical pActivity 5.99
- ACVR2B (activin A receptor type 2B): inhibitor; biochemical pActivity 7.91
- AURKA (aurora kinase A): inhibitor; biochemical pActivity 6.41
- BCR (BCR activator of RhoGEF and GTPase): inhibitor; biochemical pActivity 6.37
- BMP2K (BMP2 inducible kinase): inhibitor; biochemical pActivity 5.79
- CAMK2D (calcium/calmodulin dependent protein kinase II delta): inhibitor; biochemical pActivity 6.3
- CDK10 (cyclin dependent kinase 10): inhibitor; biochemical pActivity 6.22
- CDK5 (cyclin dependent kinase 5): inhibitor; biochemical pActivity 6.07
- CSNK2A1 (casein kinase 2 alpha 1): inhibitor; biochemical pActivity 5.96
- CSNK2A2 (casein kinase 2 alpha 2): inhibitor; biochemical pActivity 6.18
- CSNK2A3 (casein kinase 2 alpha 3): inhibitor; biochemical pActivity 5.96
- FLT4 (fms related receptor tyrosine kinase 4): inhibitor; biochemical pActivity 6.14
- IRAK3 (interleukin 1 receptor associated kinase 3): inhibitor; biochemical pActivity 6.35
- MAP3K11 (mitogen-activated protein kinase kinase kinase 11): inhibitor; biochemical pActivity 5.75
- MAPK1 (mitogen-activated protein kinase 1): inhibitor; biochemical pActivity 5.87
- MAPK14 (mitogen-activated protein kinase 14): inhibitor; biochemical pActivity 5.89
- NLK (nemo like kinase): inhibitor; biochemical pActivity 6.68
- PTK6 (protein tyrosine kinase 6): inhibitor; biochemical pActivity 5.92
- RET (ret proto-oncogene): inhibitor; biochemical pActivity 6.46
- RIPK2 (receptor interacting serine/threonine kinase 2): inhibitor; biochemical pActivity 6.58
- STK10 (serine/threonine kinase 10): inhibitor; biochemical pActivity 6.02
- STK16 (serine/threonine kinase 16): inhibitor; biochemical pActivity 5.79
- TGFBR2 (transforming growth factor beta receptor 2): inhibitor; biochemical pActivity 7.88
- ULK3 (unc-51 like kinase 3): inhibitor; biochemical pActivity 6.17
